Gm7616
Mus musculus, miEAA, miRTarBase mature

microRNAs (7):
mmu-miR-1195, mmu-miR-1264-5p, mmu-miR-3089-5p, mmu-miR-546, mmu-miR-669a-3-3p, mmu-miR-669a-3p, mmu-miR-669o-3p
